# MASLINIC ACID

Organism: Homo sapiens
Source: Probes & Drugs

Targets (8):
- AKR1B1 (aldo-keto reductase family 1 member B): biochemical pActivity 4.14
- AKR1B10 (aldo-keto reductase family 1 member B10): biochemical pActivity 6.21
- GPBAR1 (G protein-coupled bile acid receptor 1): cellular pActivity 5.43
- PTGS1 (prostaglandin-endoperoxide synthase 1): biochemical pActivity 4.38
- PTPN1 (protein tyrosine phosphatase non-receptor type 1): biochemical pActivity 5.23
- PTPN2 (protein tyrosine phosphatase non-receptor type 2): biochemical pActivity 4.71
- PYGL (glycogen phosphorylase L): biochemical pActivity 4.0
- PYGM (glycogen phosphorylase, muscle associated): biochemical pActivity 4.55
